# tRNA guanylyltransferase activity

Organism: Candida tropicalis MYA-3404
Source: Gene Ontology annotations
Aspect: molecular function
Evidence codes: IEA electronic annotation

Catalysis of the posttranscriptional addition of a guanyl residue to the 5' end of a tRNA molecule; observed for His tRNAs.

Genes annotated directly (1):
- THG1 (tRNA guanylyltransferase): enables, IEA

Identifier: GO:0008193
Parent terms: is a RNA guanylyltransferase activity; is a catalytic activity, acting on a tRNA
